# Thoracic thymus_CT1_thymic capsular fibroblast

Organism: Homo sapiens
Source: Harmonizome dataset HuBMAP ASCT+B Annotations
Set type: cell type
Association: gene-cell type associations from curated genetic association studies
Measurement: association by various assays and literature curation

Genes (10):
- RBP5 (retinol binding protein 5)
- SPARCL1 (SPARC like 1)
- HSPB6 (heat shock protein family B (small) member 6)
- PTN (pleiotrophin)
- RSPO3 (R-spondin 3)
- DPT (dermatopontin)
- SRPX (sushi repeat containing protein X-linked)
- C7 (complement C7)
- MFAP4 (microfibril associated protein 4)
- PTGDS (prostaglandin D2 synthase)

Link: http://purl.obolibrary.org/obo/CL_0009078
